# negative regulation of lymphocyte migration

Organism: Mus musculus
Source: Gene Ontology annotations
Aspect: biological process
Evidence codes: IBA biological aspect of ancestor; IEA electronic annotation; ISO sequence orthology

Any process that stops, prevents or reduces the frequency, rate or extent of lymphocyte migration.

Genes annotated directly (5):
- Adtrp (androgen dependent TFPI regulating protein): involved in, IEA; ISO
- Akt1 (Akt serine/threonine kinase 1): involved in, IEA; ISO
- Gcsam (germinal center associated, signaling and motility): involved in, IBA; IEA; ISO
- Mia3 (MIA SH3 domain ER export factor 3): involved in, ISO
- Wasl (WASP like actin nucleation promoting factor): involved in, IEA; ISO

Further genes annotated to more specific terms (10):
Ccl2, Padi2, Il27ra, Apod, Cd200, Klrk1, Ripor2, Cd200r1, Cd69, Lrch1

Identifier: GO:2000402
Parent terms: is a negative regulation of mononuclear cell migration; is a regulation of lymphocyte migration
Regulates: negatively regulates lymphocyte migration
Child terms with annotated genes: negative regulation of lymphocyte chemotaxis (3); negative regulation of T cell migration (7)
